Gene list: tonsil
Species: Homo sapiens
Database: Harmonizome dataset TISSUES Text-mining Tissue Protein Expression Evidence Scores
Description: The human palatine tonsils and the nasopharyngeal tonsil are lymphoepithelial tissues located in strategic areas of the oropharynx and nasopharynx, although most commonly, the term tonsils refers to the palatine tonsils that can be seen in the back of the throat. (BRENDA Tissue and Enzyme Source Ontology, BTO_0001387)
Set type: tissue
Association: protein-tissue associations from automated text-mining of biomedical literature
Measurement: association by text-mining

Genes (419):
CD79A, CD4, PRNP, CD19, CD40, FCRL4, CD5, CD38, CD27, CXCR5, CRNN, BCL6, B3GAT1, CD40LG, BPIFB6, CD22, CDKN2A, CD68, IL2, PDLIM7, CXCL13, IL4, CCR7, ICAM1, NCAM1,
CD69, SMUG1, DEFB113, FSCN3, FDCSP, FSCN2, CD70, CD44, CD9, CD80, CD1C, CCR6, PSG6, CD34, CD86, CCR5, AICDA, LYZ, CR2, TP53, CD83, SLAMF7, FSCN1, IFNA1, IL36RN,
BCL2, IGHV4-39, IRF4, SELL, CIT, CR1, CD6, VCAM1, IL1A, KLK13, ICAM3, SUMF2, ITGAL, TLR10, FOXP3, CCL20, LAMP3, C1GALT1C1, CD24, LAIR1, TLR9, ALPG, ALPL, JAM2, ALPP,
PTPRC, BCR, IL1B, LEAP2, ITGA4, ATF6B, UGT2A1, CD209, LRP12, GALNT2, HBA1, ACP3, ITGAX, TNFSF13B, CCL21, TNF, HOXC5, HBA2, CCP110, IL7R, BPIFB2, COBLL1, KDSR, KLRD1, GPR82,
CD8B, HECA, DEFA4, CD84, PPP2R2D, CMA1, ITGAM, DNTT, CCND1, DSP, CCL25, MIB1, B2M, TCERG1L, CSF2, HOXC6, TGFB1, SERPINA9, LTA, PRDM1, C3, SLC35F4, DCT, C1GALT1, FN1,
SSX1, CD37, IL16, SLC35F3, LITAF, IL2RA, CYB5B, AOC3, PAX5, RAG1, PCNA, SLC35D1, CD74, IL4R, GP5, SLC35F1, DDX42, SLC35F5, DNPEP, IL6, MADCAM1, TLR2, FLG2, EFNA5, CCL3,
PRSS22, TCL1A, ENG, DEFB1, EVA1A, SLC35D2, RAG2, TLR1, PILRA, ICAM2, GPR101, FCRLB, PGPEP1, PIGA, HOXC4, OAT, ALB, CLEC4C, CTLA4, CCL19, GCSAM, SIRPA, RNPEP, PHYH, PIGR,
LAIR2, TFRC, SLPI, SLC35F2, SLAMF1, RC3H1, CHRNA10, NCR1, BPIFC, HLA-F, HCG4P11, SIGLEC14, CHODL, BTLA, TRAC, TBX21, SLAMF6, CD7, PRF1, KLK8, CXCL11, GPR79P, FCRL1, CFI, CXCL6,
CXCR3, EBI3, RP9, IDS, SLC35D3, FCER2, TIA1, ENO2, CXCL12, TLR7, KRT13, FASLG, TSPAN3, KLRC1, RORC, CD48, SEPTIN10, MKI67, JAG2, PAX2, CCL22, ST7, CFH, TLR8, CCL13,
APOA2, CSPP1, CCL4, LAG3, XBP1, ATP8A2, FAM20C, CXCL9, CD72, CD1E, DEFB103A, CHRNA9, FCRLA, B3GNT3, NT5E, STAB1, FOXP1, DCK, PSMG3, CDR1, FUT4, MAEA, GPR78, APOBEC2, ITGA5,
ECM1, BIK, LYVE1, DEFB103B, TLR3, IFNL1, TNFRSF18, SAMSN1, ITGA6, PGLYRP4, MS4A1, HK3, CCR2, PNMA6A, TACSTD2, SRRM2, STAT3, ART4, CD1B, COLEC10, ADA, CCL11, IGHV5-51, IL21, SELE,
UGT1A7, BCS1L, TSPO, KLRB1, CX3CL1, IFIT1, ABCA1, LARS1, SNHG12, VIL1, LPA, TLR4, UGT2B17, PLA2G12A, CD58, IL10, IL5, GZMB, CMPK1, IGH, CD33, PDCD2, LONP1, OAS2, ICOSLG,
JAM3, TAC1, SEC62, FCAR, TXNDC12, SSNA1, NVL, PTCRA, OXGR1, IGSF6, ANPEP, KRT18, CASP3, NDUFAB1, CCL15, UGT2A3, CLEC2D, LY75, PGLYRP1, ITGAE, TNFSF8, CD55, COPB2, PPP2R2A, EBAG9,
SLC35G5, CD2, CD244, MAGEA12, STAT6, LTF, TAAR8, CCL8, BCL11B, NPFFR2, LCAT, CD320, DCC, RAB18, IFI30, EFNA4, EGFR, HCAR1, CXCL10, CYP2S1, KRT20, FAT2, PVR, REL, IL7,
C5AR1, STAT4, HDAC11, TNFRSF10D, AHCYL1, CLDN14, CD163, IL12RB2, CAMP, PTPRD, PTPN11, TRAF1, FCRL3, PTPN12, POLM, NANS, SIGLEC10, C3AR1, SPATA21, TMPRSS13, F8, UGT1A10, CRLF1, MANBA, CRTAM,
RNASE7, MUC15, CUL1, IFNGR2, PPIC, MBL2, TAF1L, RGPD3, PGM1, DDX5, PSPH, GLE1, ANKK1, IFI16, GYG1, RANBP2, NTRK3, TAF1, SFTPA1, IGBP1, NTRK2, NTF4, TAF8, GRIK4, S100A7,
CRYGD, CTSE, TALDO1, TRIAP1, CXCL14, MAPKAPK2, CALCA, KRT16, HSF4, KRT8, KITLG, SLC5A7, DEFB4A, SIX1, HMBS, C1S, SH2D1A, LORICRIN, CYP2C8
